# layer IIIu of area 35c

Organism: Homo sapiens
Source: Harmonizome dataset Allen Brain Atlas Prenatal Human Brain Tissue Gene Expression Profiles
Set type: tissue
Association: gene-tissue associations by differential expression of gene across tissues
Measurement: gene expression by microarray

High expression (1365):
DEFB126, HOXA-AS2, OVCH1, ADAMTS7P3, NUP210L, ZBTB20-AS1, CNNM4, TOMM34, CYGB, C8orf82, OR1F2P, PROSER2, LRTM2, SYCN, ATOSB, DNAJC28, FOXN3-AS2, CYP2F1, CLDND2, EEF2K, FOCAD, LOC100129917, ALX1, CCDC71, STK25,
PRKN, MANSC1, XTBD1, RAD23A, BDKRB2, BCL2L15, LEKR1, AP1S1, KNCN, H1-6, RBMY1A3P, LINC01559, FAM222B, INSYN2B, TMEM177, DEGS1, GRIPAP1, P2RX5, GABRP, RAB40AL, ZNF213, SLC25A51, SEPHS1P1, MICAL3, DGAT2,
SYTL1, OTUD6A, VAV2, PIKFYVE, PYHIN1, NFKB2, LOC100129361, SPMIP9, MBD3, OR8K1, TAS2R7, LSM4, HK1, TMEM144, STX17, BEX4, APBB1, VMO1, STS, POPDC1, ZDHHC7, RALA, KRTAP22-1, MORN4, HCN3,
REXO1L1P, SLC5A1, ARG2, ZNF19, RXFP4, PSMD4, CALHM3, SERP2, OR10W1, CELF3, TCHP, CLDN8, PPT2, HEATR4, SSH2, OR7D2, MRPL49, C3orf62, UNC45B, LINC02908, EXOC3L4, ANGPTL8, MCRS1, KRT23, SHANK2,
CDK5, GSTM3, MAGEA2, ORM2, ATAD3B, CYP4F35P, POLE4, FOXRED1, IKBKE, SIRAL2, SPMIP8, CES5A, BDKRB1, SMIM29, PTPN1, MED12, WFS1, ZMYND11, RAB11FIP4, BORCS6, ZDHHC16, ARCN1, RNF41, IPO5P1, TACSTD2,
PLCB2, C1orf50, DDX43, KIAA0930, RGS14, YY1P2, C1orf216, JPT1, SNHG11, RBP5, PHAF1, WDR83, ADGRE3, WDR59, ASRGL1, SMIM11, PHLDA2, TPK1, SPCS1, NOG, KCMF1, LGALS9B, PSMB5, RNF7, KRT19,
OR4C11, COL9A2, CYP27C1, SPINT2, PSMG3-AS1, OCIAD2, SFTPD, SAA1, FKBP1B, DUSP23, SEPHS2, LCE2B, ELOC, CLDN15, ARL3, ZNF517, BSPRY, HSD11B1L, C4orf36, CMTM4, NDUFAB1, CDC34, ADD2, TMEM200A, FAM225B,
ARL16, PTPN9, C2CD4D, ZNF285, MISO1, GJD3, FSCN2, RNF170, ITPRID1, GALNT18, GMDS, RHBG, FAM201A, PTPRA, PHF1, OTOR, GTPBP2, GRAMD4, ASIP, TSPAN17, PSMD7, FBXO31, ASTN1, RIPPLY3, TMEM74B,
ARFRP1, LOC100132062, LINC00598, SLC10A5, EMC10, COQ7, CCL28, LOC642852, MED29, YY1, SLC2A14, CNTNAP3, GJA3, TRPS1, LOC100128775, YPEL1, CLIC6, LAMTOR1, CAV2, PAH, PTPRS, DEPP1, FKBP9P1, LARP4B, CMSS1,
MGAT4B, GNB5, CAMKK1, PIN4P1, STK36, NUDT16L1, BRCC3, DPP9, C2CD2L, FAM177A1, PRR27, MCF2L-AS1, EEF1E1, GBA2, KCNK16, CFD, SPIN2A, NDUFAF1, MIEN1, ST6GALNAC6, TMEM45B, DCUN1D1, MTCH1, ZNG1E, CNNM3,
LINC01346, CCDC87, PINK1, SARAF, GGT7, MS4A2, ANTKMT, SLC68A1, XPA, ITGB1BP1, SEC14L3, EIF4G1, MDH1B, VAV1, CPOX, TSACC, DEUP1, CAMK4, LINC01554, FLJ20518, AMZ1, EID2, GPR153, TMEM70, TBC1D32,
PCBP4, CD5, STX4, ARPC3, PRRC2A, VAT1L, GPAT4, SNAP91, AP1M2, MAP3K12, VWDE, RTN1, RNF103, LRFN4, COG8, L2HGDH, SCGB1D4, MED10, TCEAL2, TSPYL6, WDR27, TXNL4A, ZNF671, LIPI, TCEAL4,
CCZ1, ZNRF1, ZNF41, MYORG, CBLN4, PIN1P1, MPP2, PSMD13, PIN1, LOC145783, HMGB3, GALNT11, SELENOW, COMMD7, ENOPH1, ARL2, PRMT2, NT5C3B, RBP4, TSTD1, RANGAP1, YY1AP1, MYL9, EIPR1, PEX5,
BEX2, CSDE1, PANK2, UTP23, CATSPER4, GALNT8, GIT1, RIOK3, B3GAT3, EIF4A2, CUL7, DEAF1, GDPD5, KEAP1, BOLL, ING2, NDUFV2, PDE6D, KLF17, ANKRD7, INSC, HYOU1, AMTN, WIPI2, KLKB1,
ZNF513, NMUR1, TRAPPC3, ZNG1F, PLA2G4F, CAMLG, CDK7, OCM2, SYBU, NLE1, KPRP, SLC9A7, UBE2R2, SDCCAG8, CFHR5, GET1, BATF3, WASHC3, C4BPB, GABRB2, MCTS1, CSGALNACT2, N4BP3, OR52L1, LINC01106,
NEDD8, TOR1A, NXPE3, TPM3P9, ZGLP1, MRPL44, FLOT2, ALKAL1, SASS6, PABPC1, PEBP1, NUDCD3, C3orf52, ARF5, FLJ21408, MAP3K19, SERPINB8, ZC3H11D, TRIM46, THOC7, YKT6, SBF1, FADS3, TMEM50A, SCAPER,
FAM174A, CFAP100, GAP43, RGS20, COPS3, PSMC1, MMACHC, DDX31, STK32C, FAM220A, SLC25A33, USP2, PLA2G4E, HCAR3, ADIPOR1, PMS2P5, LOC220729, GRB2, XCL2, ALPL, NIPA2, SLC29A4, GTPBP6, OXCT2, KERA,
LYPLAL1, ALDH2, ZDHHC12, BSND, CTU2, PDE2A, ZNG1A, ESYT3, LYSMD4, NMNAT2, TBC1D7, FAT4, DCAF6, CDKL1, CTLA4, PPFIBP1, ADIPOR2, OR2T8, TPRG1, PTPN20, ATXN7L3, WNT2, USH1G, C1orf87, TIMM13,
ACKR2, MAGED4B, RNF123, TBC1D14, KRTAP19-7, LTAP1, ETF1, NARF, CDK10, LCTL, FUCA1, PDHA1, CCIN, EHMT1, MACROD2, MIF, PSMC1P4, CCZ1B, DPM2, VDAC1, OR10J5, OR10H3, TCEAL3, HMGB4, OOEP,
SPAG7, MAPKAPK5, KRTAP26-1, FGD4, LINC00421, AP1S3, NDEL1, ATP12A, ROPN1B, TUBB, CLTB, BOK, B4GALT5, CCDC86, SACK1F, ANKRD30BL, DCN, TUBA3D, DNAJA4, TRAF5, ADISSP, REEP1, PSMC1P9, GYG2, LOC100287015,
DDX25, PIK3C2G, WHR1, ABCC13, GPR107, RSPH10B, MAN2B2, CDKN2D, LAMTOR2, OVOL1, LOC729732, TIMM17A, HAPLN2, HMGA1, SLC39A3, DUSP18, HYAL3, COBLL1, KDF1, GANC, ZNF185, SQSTM1, PREB, UGGT1, UBASH3B,
CHADL, CRLF1, OR2A14, LAMC2, LOC220077, TRIM77, SNX22, PLEKHM1, SNN, SLC38A7, NEIL2, GABRB3, CBR4, CFAP251, IL15, TRIM44, ADAM11, TRMU, FBXO16, CCR6, ARPC5L, ETNK1, ABHD18, GNB2, CCNH,
PABPC1L, GRID2IP, EGLN2, MEAK7, ZNF663P, NAA80, GLRX5, RHOV, TRPA1, PNPO, ANGPTL7, PDXP, APEH, ADSS2, ATMIN, GMPR2, PLEKHG5, CARS2, PDXDC1, MET, SLC22A16, TRPC7, SLC33A2, KRTAP8-1, RAD17,
SNORD14E, UPRT, FAM95C, LOC100287049, CFAP410, HBEGF, SLC60A1, SLC19A3, DNAJB2, TANGO2, OR2T33, GPR61, FLJ45248, RXFP1, PHF23, FOXD4L4, SLC25A17, CLCN4, ACOT4, GLYATL3, C2orf15, NTF3, FAM241B, NUP93, MC3R,
ENOX2, LHFPL4, HINT3, MOV10L1, CXADRP3, LOC387820, RAP1GDS1, PROC, ZNF713, BUD31, SMS, SLC6A20, TRAPPC1, LRRC10B, TMEM61, CC2D2B, PPM1J, PRKCZ, SLC22A10, CFAP47, SLC12A6, ZFYVE9, CACNB1, ENTPD6, MRPS6,
WDR86, COTL1, CRAT, LINC00052, TYR, TMEM131, PITX2, KRTAP3-3, RFPL1S, SDC3, MYRFL, CHFR, GPHRB, TARS3, COX18, PYDC1, NIPSNAP1, CAPN13, TTL, RBFA, RNASEH1, LOC100133315, TCAF1, ZDHHC8BP, DPF1,
SLC67A2, MTO1, SPOUT1, POM121L8P, MIPEP, EBNA1BP2, PCYOX1, RUNDC3A, CD27-AS1, FGF16, ANAPC11, SUOX, PLEKHM2, NTHL1, F11R, TNFRSF10B, NANP, FLJ38576, SLC10A3, LCOR, DZANK1, SHFL, MARS1, USP12, CRCP,
CGREF1, ANKRD18DP, RBFOX3, PPIEL, TCEANC, ANKS3, KCNN1, CEP72, CCT5, PTPRF, F11, EDN2, ADAM30, MARVELD1, HSPA6, NFATC4, SETD4, MZT2B, PWWP3B, MYLK4, BMP2, WWP2, LDHA, RASGRF1, MATCAP1,
KRTAP19-4, MRPS26, ETV1, LAMP3, LHFPL6, MOCS2, LACTB, DCTN1, GPR137, CHODL, GNRHR, SNX27, ZYG11A, PTPRN2, SUMO2, NADK, TMEM128, TUBB8, DNAJC3-DT, PMVK, UBE2B, KCNQ3, THUMPD3, SLC16A2, PRMT6,
WDR82, STMN1, NEK11, LNX1, ZFAND2A, TG, KMT5A, LOC729722, ARL14, EIF4A1P6, KIAA1191, SNX32, TNFAIP2, ACAD8, MBOAT1, SPNS1, SPTLC3, FAXC, RNF40, RAD52, MTRES1, SDHB, TMEM186, PORCN, TOP6BL,
SI, FAM184B, CFAP92, PAGE4, CD3E, KATNAL2, LOC284600, MIDN, OR2W3, SLC25A30, RERGL, RNF2, FBXW9, TSPAN13, ATP6V1H, MYH3, FAM185A, LRRN3, CDHR3, RAB11A, PGBDF, SLC52A2, CCDC42, AK1, RHEBL1,
MRAS, FTCD, CDIP1, ATL2, PBDC1, FAM241A, YPEL3, CFDP1, FST, CLPTM1L, LCE3D, GML, LRRC2, LOC728392, SPDYE3, GIPC3, FCHSD1, LINC00689, CSNK2A1, TMEM38A, TSPAN3, TBX21, ADCY8, GPR75, GNG3,
MIR646HG, SIAE, TBCB, CD2BP2, NRBP2, SPIN2B, TEX14, SH2D3A, ARHGAP32, UBL5, TRIM7, MEIG1, TAF1L, LMF1, PRH2, PRY2, STX1A, UBE2V2, PHKA1, TCP10L, SPDYA, ALKAL2, IQCJ, PAWR, TNNC1,
COLEC10, PTCD2, PKP4, COPS5, NDUFAF6, NGRN, IDS, CDC42BPB, VSIG1, TM7SF2, PSMB7, CACNG6, EPCAM, AGAP3, LOC100132005, AKIRIN1, CDC37, ABCC2, MARK3, LYPD8, LOC644189, DDC, COL17A1, PRSS48, SH3BGR,
MYDGF, CAMK2N1, WDR73, BDNF-AS, HOOK2, RGS8, SLC25A12, SLC1A1, USP35, FBXO3, PRSS55, TRIO, NOCT, ZNF883, LINC01556, CYSRT1, BRI3BP, AHSA1, SCUBE3, CCT7, SMYD3, NBDY, INO80E, UBA5, TNNC2,
KRT17, GATA6, UMODL1, EPHX1, ACVR2A, NHP2, MANBAL, TLE1, C8G, TSG101, AP2A2, JUP, RPUSD3, PHF24, PDILT, AMDHD1, FARSB, CHRNA3, ANKEF1, PCMT1, SLC26A8, TUFM, BECN1, RAG1, CMTM8,
FABP3, HTR4, CCM2, NT5DC2, IFFO2, VDAC1P1, TNFRSF11A, AP2M1, RAB11FIP3, HSPA8, SLC25A32, PSME3, HS1BP3, DRAP1, TPM3, UBE2MP1, TASP1, RAB35, DTNBP1, IL4, MTCH2, VDAC3, CCNP, MRPS27, KIF3C,
CLASP1, ATP13A2, NT5E, CD86, MSANTD3, SPTAN1, CLBA1, AHCY, COQ2, RIPK4, PITPNM1, OPTN, ARHGAP35, HAGH, GAMT, BSCL2, MLF2, AGPAT4, EIF3CL, PSMD9, SRR, CD55, LOC100272216, PER1, NCS1,
SSC4D, ARMC9, ADCY9, ZFP69, PARP6, EID2B, H1-8, C10orf67, TRAPPC4, SNHG20, WIPF2, RPLP0P2, ARPP19, PYGB, ANO2, PRRC2B, NDUFA10, LARGE2, SNX11, ZFAT, CST6, AKR1C1, FLJ42393, CFAP74, NEU2,
SULT4A1, CLTA, OR6C2, KATNIP, VPS37D, KLHDC3, RAB40C, FLCN, AKR1E2, VHL, SLC35B1, USP20, GNLY, MNMIP1, MYL12B, FIBP, CLEC11A, BDH1, PSMD6, TAB3, DAGLA, FBXO10, E2F3, CLN3, TDRD10,
CXADR, SMAP2, CORO2A, TMEM14A, HERC1, PICK1, FAM50A, RAMP2-AS1, HSP90AB1, GRM4, SDHC, EXPH5, SDHCP2, LOC388242, PSMA5, STMN4, ZER1, PSMG3, TAT, DPYD, UBE2J2, MRPS23, CLEC4G, C1QTNF7, C1orf174,
PPP1R14C, BEND6, ELAC1, PIWIL4, IL12RB2, LSMEM2, BCL2L10, SLITRK2, COL8A1, TPI1, TUBG2, ITFG1, CDIPT, PPP1R7, BHLHE40, SKP1, PLPP7, ACTA1, FHOD3, PRPS1, MRPL55, CCDC90B, SLC27A2, ATP6V1G2, SLIT2,
PGP, SH3GLB2, PSMG1, ROGDI, TUFT1, MYO15A, OR4C16, FIS1, CHRNA5, LRRC8A, PIANP, GHR, AP3B2, CPT1C, NF2, ZNHIT3, NXF2, APBA1, SESN1, SLC35E1, OPA3, SMURF1, NOL4L, BPHL, PNLIPRP2,
MAGEA8, STAG3L2, GLP2R, CSNK1E, SLC35H1, WDR86-AS1, GTF3A, SLC38A12, PDHX, FAM149A, BLTP2, FABP7, LOC148430, SYNPR, OSGIN2, GATA5, NT5DC3, RIC3, FAM221A, MAP3K4, HAS2, SLC7A6, LOC728327, PRRG4, LOC145837,
PTER, ADAM19, TAF7L, COX7A2L, PRXL2A, TMEM127, AGO1, FLOT1, MTMR8, CALML5, IRF6, ARPC5, CABYR, MYOM2, TNPO3, TPSG1, FBXW2, ZCCHC17, IGFL3, DKFZp434L192, WDR25, EEF1A1P12, F12, SMTNL2, H2BW4P,
SMPD3, YWHAZ, AVL9, ZNF875, RAB6A, MAP1LC3A, SPSB1, SLC25A28, BRF1, SCG5, NAG18, GARS1, FBLIM1, MAP3K13, STOML1, C11orf24, TMCC3, KLHDC8B, ZFYVE27, BASP1-AS1, LDOC1, MAPT, ATP8A1, ZNF839, STK31,
C21orf58, CYB5R4, RAB1A, WASHC2A, ADCY3, NRL, RPS2, METAP1, SPINK2, JADE2, GFM1, PCSK7, SAMHD1, ADGRG5, SHISA7, ARF6, TMEM35A, HCCS, JAKMIP3, GLT8D1, HIF3A, HAGHL, LOC100130100, SLBP, TUSC3,
ZAR1, CFAP263, FBXL2, IFRD1, CDK3, OTUB2, GRM7, LRRC73, TBC1D25, OSBP2, PAPSS1, UBE2Z, PNMA6A, MPI, ITSN2, GTF2H4, LOC440895, FAM47B, TRPC5, SLC25A14, PSMD1, RPLP0, C9orf40, ST3GAL5, MIR1-1HG,
RPL32P3, STUM, GTF2F1, RAB27B, PGAM1P8, MPO, MPV17L2, LETM2, GALNT15, OLA1, RBP7, LOC100288911, B4GALT3, GUK1, PPIA, ULBP2, SEC24C, UTP6, SEC22C, MED24, NLGN3, STYK1, TUBA1A, LNX2, TRIM54,
THBS1, DICER1-AS1, GLYATL1P2, ZNF619, TPD52, SNAP47, LOC284912, BAIAP2L1, NUDT14, AADAT, NAGK, SAMD3, CGAS, ARF1, EXTL3, DACH2, CUEDC1, HARS1, SLC7A5P2, KIF9, AGBL5, TSFM, DSC3, WDR55, ARPC2,
PGS1, PIEZO2, SNHG28, SAP130, ZNF71, SEMA4G, PGRMC1, C3orf80, TBC1D30, STXBP1, TM2D3, PPM1F, BTC, SSNA1, LINC00588, RPS2P32, TRHR, NTMT1, RHOU, PSMD10, VPS4A, PPCS, PCSK1N, BCL2L14, BABAM1,
REP15, GSG1, GALNT2, LINC00471, TAS2R20, HLA-DRB3, LOC646999, KCNE2, PRELID1P1, CCDC106, VMA22, TCP11L1, ARMC5, PPFIA3, ATG4D, DIRAS2, PIGX, RTF2, VPS37B, TSPAN19, DHRS7B, DCAF8, CNTN3, ABI2, PNPLA6,
CNRIP1, CALM3, OIP5-AS1, LVRN, OR10R2, PLEKHJ1, STIP1, UCK2, ACLY, MAPKAPK5-AS1, MRTO4, BLOC1S2, TMEM59L, ZNF202, DOK1, DYM, LRRTM1, HABP4, NQO2, SLC4A3, ADGRL1, RAB24, ZNF544, METAP1D, C14orf132,
MFSD12, ATOX1, PCDHA8, SLC30A10, ACRV1, YARS1, CYP4Z1, POU3F3, FNDC9, SYT13, SELENOV, LYPD6B, ATP4A, UBAC1, SLC19A2, PPM1G, CHP1, HPF1, ADCK1, ATP10B, MRPL10, MANSC4, SEC14L5, HMGB3P22, SSU72,
ENDOV, MSMO1, TUBB4A, HAS1, DBNL, CAMK1, ATG101, KLHL31, SLC66A2, SRSF8, DNAJC7, DPCD, GREM2, ARF3, RNLS

Low expression (252):
FOXF1, MARCO, ADAM8, CD93, TSC22D2, COL27A1, HFM1, HBBP1, LOC554207, HLTF, PBX2, RBM28, PGM3, MNAT1, C1QC, DNAH17, NYAP1, VSX1, ICOSLG, REN, S100A2, SLURP1, STAT5B, MAFA, PODXL,
OR13C8, GKN1, CXCL3, INAVA, HMX1, LINC02897, PLEK, STK32A, ARFGEF2, ZC2HC1C, VSIR, ABCA9, POC1B, HRCT1, APOBEC3G, MRPL47, PXN, FITM1, KDSR, ADAM12, CHST13, LOC113230, IFNL1, ACADSB, ESM1,
KLK2, CACNA1F, ITGB2, CDKN2A, FBN1, EEA1, SLC4A1, ATAD1, PLEKHF1, ARID1B, C6orf47, HOXC5, SLC22A25, HERC2P2, ZC3H12C, SLC7A7, BLNK, LIPA, SLC14A1, SBNO2, LRRC43, ZNF652, ZNF812P, HERC2P4, ANKRD13C-DT,
SLC67A1-AS, ZBTB26, SRPK3, ERN2, AMH, SHKBP1, CDH5, PCDHB19P, LINC00597, APLNR, OAS1, CD2AP, PTGES2-DT, GPN2, CCDC70, BNC1, GZMB, CLEC18B, PZP, POGLUT2, CBX1, MDS2, REG1B, OR2T6, HIPK1,
ZC3H11A, CD79A, EPG5, LOC389332, VAMP8, HMX2, FMO5, SIM2, PFDN6, PREX2, ANKRD22, HGC6.3, TBXAS1, GLTPD2, CYP3A7, SMAD3, LAIR2, TMEM119, CEBPE, EOLA1-DT, ABTB1, ITGA5, C1QA, GPR150, ATP8B4,
CYP7A1, LSR, SCN4A, C4A, RAX, SLC71A2, THSD1, PLCG2, ZNF252P, SOCS4, LOC341378, OTUD7A, SASH3, ERH, UMPS, TTC21A, CYP4V2, CCDC187, DPEP1, FIBCD1, LOC100132977, NAPSB, ZNHIT6, SLC35D1, ACY3,
CASP8, TBC1D28, DOCK8, C19orf67, PIK3CG, TRIM17, DLX6, ABCC11, B3GNT8, CEP350, LOC730183, FABP4, NSFP1, GPR34, SECISBP2L, CSF2RA, PLEKHA5, ZBTB46, TMC5, PWWP2A, DLST, FPR1, TFEC, WAPL, FCGRT,
TNFSF13, IFIH1, GHDC, FOXN2, ZNF157, INTS8, RFX7, KLF4, SERPINA4, PTPRC, BEST3, GRTP1, LRP5, APOL3, CYBA, CYP11B1, TREM2, NPC1L1, CPLANE2, FNDC3B, MSGN1, SOX14, LOC100288560, PHEX, LOC100289143,
LOC100129291, IQCF2, ADAD2, CYP27A1, WDR36, MTREX, GGTLC2, LOC554206, PLEKHN1, LTB, SCGB1D1, ALDH3A1, TBX5, SGCA, LILRB4, IFNLR1, LINC02381, LINC00977, PURB, PIP5K1P1, IGFL2, HLA-DOA, COLEC12, ERLIN2, FOXA1,
RPL22L1, SLC47A2, ZNF571, CRYBB1, KRTAP10-10, CCDC121, LOC389607, MLXIPL, FLJ37201, ENAH, ST14, PCK1, C5orf58, LOC100287825, LOC100130264, FZD10, ZCCHC4, CLDN25, LINC00661, PTGS2, NCR1, LOC100288233, ASCL4, SLC25A44, CPA5,
TNRC6A, SCIMP
